Relations of Homo sapiens BRD3 in curated interaction databases, through Pathway Commons

BRD3 interacts with ABCA12 (BioGRID) [PMID 31753913]; ABCF1 (BioGRID) [PMID 30554943]; ABHD8 (BioGRID) [PMID 31753913]; ACIN1 (BioGRID) [PMID 30554943]; ACTL6A (BioGRID) [PMID 30554943]; ACTR5 (BioGRID) [PMID 30554943, 31753913]; ACTR8 (BioGRID) [PMID 30554943, 31753913]; ADH4 (BioGRID) [PMID 31753913]; ADNP (BioGRID) [PMID 30554943]; AGAP3 (BioGRID) [PMID 31753913]; AGTPBP1 (BioGRID) [PMID 31753913]; AKAP17A (BioGRID) [PMID 31753913]; AKAP8L (BioGRID) [PMID 31753913]; AMD1 (BioGRID) [PMID 30554943]; ANAPC1 (BioGRID) [PMID 30554943]; ANAPC16 (BioGRID) [PMID 30554943]; ANAPC5 (BioGRID) [PMID 30554943]; ANAPC7 (BioGRID) [PMID 30554943]; ANKRD2 (BioGRID) [PMID 31753913]; AP2A1 (BioGRID) [PMID 30554943]; APEX1 (BioGRID) [PMID 28986522, 34079125]; APP (BioGRID) [PMID 21832049]; AR (IntAct/DIP/BioGRID) [PMID 24759320, 28805820]; ARGLU1 (IntAct/BioGRID) [PMID 30698747, 31753913]; ARID1A (BioGRID) [PMID 30554943].
BRD3 interacts with ARL6IP4 (BioGRID) [PMID 31753913]; ARPC5 (BioGRID) [PMID 30554943]; ARRB1 (BioGRID) [PMID 30554943]; ARRB2 (BioGRID) [PMID 30554943]; ATAD2 (BioGRID) [PMID 30554943]; ATAD5 (BioGRID) [PMID 30554943, 31753913]; ATP5MGL (BioGRID) [PMID 30554943]; ATP5PB (BioGRID) [PMID 30554943]; ATP5PD (BioGRID) [PMID 30554943]; ATP5PF (BioGRID) [PMID 30554943]; BAG2 (BioGRID) [PMID 33961781]; BANF1 (BioGRID) [PMID 30554943]; BAZ1A (BioGRID) [PMID 30554943]; BAZ1B (BioGRID) [PMID 30554943]; BBX (BioGRID) [PMID 30554943]; BCAS2 (BioGRID) [PMID 31753913]; BCL6 (BioGRID) [PMID 33393503]; BCL7A (BioGRID) [PMID 31753913]; BCL7C (BioGRID) [PMID 30554943]; BCS1L (BioGRID) [PMID 30554943]; BICRA (BioGRID) [PMID 30554943, 31753913]; BPTF (BioGRID) [PMID 30554943]; BRD2 (IntAct/DIP/BioGRID) [PMID 24759320, 28514442, 30554943, 31753913, 33961781]; BRD4 (DIP/BioGRID) [PMID 21555454, 24759320, 26344197, 30554943, 31753913, 32416067]; BRD7 (HPRD) [PMID 12600283].
BRD3 interacts with BRD9 (BioGRID) [PMID 30554943, 31753913]; BUD13 (BioGRID) [PMID 31753913]; C17orf49 (BioGRID) [PMID 30554943]; C1orf174 (BioGRID) [PMID 30554943]; C1orf226 (BioGRID) [PMID 31753913]; C1orf35 (BioGRID) [PMID 31753913]; C2CD5 (BioGRID) [PMID 31753913]; CAAP1 (BioGRID) [PMID 31753913]; CALU (BioGRID) [PMID 31753913]; CAMKV (IntAct/BioGRID) [PMID 28514442, 33961781]; CAP2 (BioGRID) [PMID 30554943]; CAVIN1 (BioGRID) [PMID 30554943, 31753913]; CBX1 (BioGRID) [PMID 30554943]; CBX3 (BioGRID) [PMID 30554943, 31753913, 34079125]; CBX4 (BioGRID) [PMID 30554943, 31753913]; CBX5 (BioGRID) [PMID 30554943]; CC2D1A (BioGRID) [PMID 30554943]; CCDC86 (BioGRID) [PMID 30554943]; CCNL2 (BioGRID) [PMID 31753913]; CDC14B (IntAct/BioGRID) [PMID 27880917]; CDC26 (BioGRID) [PMID 30554943]; CDC27 (BioGRID) [PMID 30554943]; CDK2AP1 (BioGRID) [PMID 30554943]; CDK7 (BioGRID) [PMID 30554943]; CDYL (BioGRID) [PMID 30554943].
BRD3 interacts with CENPA (BioGRID) [PMID 34079125]; CENPC (BioGRID) [PMID 30554943]; CENPT (BioGRID) [PMID 30554943]; CHAF1A (BioGRID) [PMID 30554943]; CHAF1B (BioGRID) [PMID 30554943]; CHAMP1 (BioGRID) [PMID 31753913]; CHD1 (BioGRID) [PMID 30554943]; CHD4 (BioGRID) [PMID 30554943, 32744500]; CHD8 (BioGRID) [PMID 30554943, 31753913]; CHD9 (BioGRID) [PMID 31753913]; CHTOP (BioGRID) [PMID 30554943]; CIBAR1 (BioGRID) [PMID 31753913]; CIT (BioGRID) [PMID 31586073]; CLU (IntAct) [PMID 31413325]; COIL (BioGRID) [PMID 34079125]; CSNK2A1 (BioGRID) [PMID 31753913]; CSNK2A2 (BioGRID) [PMID 30554943, 31753913]; CSNK2B (BioGRID) [PMID 31753913]; CTBP2 (BioGRID) [PMID 30554943]; CTCF (BioGRID) [PMID 30554943]; CTDSPL2 (BioGRID) [PMID 30554943]; DACH1 (BioGRID) [PMID 30554943]; DAXX (BioGRID) [PMID 30554943]; DDR1 (IntAct) [PMID 22057045]; DDX18 (BioGRID) [PMID 30554943].
BRD3 interacts with DDX41 (BioGRID) [PMID 31753913]; DEK (BioGRID) [PMID 30554943]; DHX38 (BioGRID) [PMID 30554943]; DMAP1 (BioGRID) [PMID 26344197, 30554943]; DNAJC9 (BioGRID) [PMID 30554943]; DNMT1 (BioGRID) [PMID 30554943]; DNTTIP2 (BioGRID) [PMID 30554943]; DOT1L (BioGRID) [PMID 35850772]; DPCD (BioGRID) [PMID 30554943]; DPF2 (BioGRID) [PMID 30554943]; DSC2 (BioGRID) [PMID 30554943]; E2F6 (BioGRID) [PMID 30554943]; EAF1 (BioGRID) [PMID 35831314]; EGFR (BioGRID) [PMID 31444232]; EHMT1 (BioGRID) [PMID 31753913]; EHMT2 (BioGRID) [PMID 30554943, 31753913]; EIF3CL (BioGRID) [PMID 30554943]; EIF5B (BioGRID) [PMID 30554943]; ELAVL1 (BioGRID) [PMID 19322201]; EMG1 (BioGRID) [PMID 30554943]; EPB41L3 (BioGRID) [PMID 31753913]; ERCC2 (BioGRID) [PMID 30554943]; ERCC3 (BioGRID) [PMID 30554943]; ERG (BioGRID) [PMID 28805820]; ESR1 (IntAct/BioGRID) [PMID 31527615].
BRD3 interacts with ESR2 (IntAct) [PMID 25604459]; ETNK1 (BioGRID) [PMID 30554943]; EVI5L (BioGRID) [PMID 31753913]; EZH2 (BioGRID) [PMID 27634302]; FAHD1 (BioGRID) [PMID 30554943]; FAM90A1 (IntAct/BioGRID) [PMID 26186194, 28514442, 33961781, 35016035]; FAU (BioGRID) [PMID 31753913]; FIBP (BioGRID) [PMID 31753913]; FIP1L1 (BioGRID) [PMID 31753913]; FMNL2 (BioGRID) [PMID 31753913]; FOXA1 (BioGRID) [PMID 31753913]; FTSJ3 (BioGRID) [PMID 30554943]; GATAD2A (BioGRID) [PMID 30554943, 31753913]; GATAD2B (BioGRID) [PMID 30554943]; GOT2 (BioGRID) [PMID 30554943]; GPI (BioGRID) [PMID 30554943]; GTF2F2 (BioGRID) [PMID 30554943]; GTF2H1 (BioGRID) [PMID 30554943, 31753913]; GTF2H2 (BioGRID) [PMID 30554943]; GTF2H2C (BioGRID) [PMID 30554943]; GTF2H2C_2 (BioGRID) [PMID 30554943]; GTF2H3 (BioGRID) [PMID 30554943]; GTF2H4 (BioGRID) [PMID 30554943]; GTF3C1 (BioGRID) [PMID 30554943]; GTF3C2 (BioGRID) [PMID 30554943].
BRD3 interacts with GTF3C3 (BioGRID) [PMID 30554943]; GTPBP4 (BioGRID) [PMID 30554943]; H1-0 (BioGRID) [PMID 30554943]; H1-3 (BioGRID) [PMID 30554943]; H2AC18 (BioGRID) [PMID 30554943]; H2AC19 (BioGRID) [PMID 30554943]; H2AC20 (BioGRID) [PMID 30554943]; H2AC21 (BioGRID) [PMID 30554943, 31753913]; H2AX (BioGRID) [PMID 31753913]; H2AZ1 (BioGRID) [PMID 26344197]; H2AZ2 (BioGRID) [PMID 30554943]; H2BC10 (IntAct/BioGRID) [PMID 25281560, 34079125]; H2BC18 (BioGRID) [PMID 30554943]; H2BC3 (BioGRID) [PMID 27248496]; H2BC4 (IntAct/BioGRID) [PMID 25281560, 34079125]; H2BC6 (IntAct/BioGRID) [PMID 25281560, 34079125]; H2BC7 (IntAct/BioGRID) [PMID 25281560, 34079125]; H2BC8 (IntAct/BioGRID) [PMID 25281560, 34079125]; H3-3A (BioGRID) [PMID 30554943, 36089195]; H3-3B (BioGRID) [PMID 30554943, 36089195]; H3C1 (IntAct/BioGRID) [PMID 25281560, 34079125, 36089195]; H3C10 (IntAct/BioGRID) [PMID 25281560, 34079125, 36089195]; H3C11 (IntAct/BioGRID) [PMID 25281560, 34079125, 36089195]; H3C12 (IntAct/BioGRID) [PMID 25281560, 34079125, 36089195]; H3C2 (IntAct/BioGRID) [PMID 25281560, 34079125, 36089195].
BRD3 interacts with H3C3 (IntAct/BioGRID) [PMID 25281560, 34079125, 36089195]; H3C4 (IntAct/BioGRID) [PMID 25281560, 34079125, 36089195]; H3C6 (IntAct/BioGRID) [PMID 25281560, 34079125, 36089195]; H3C7 (IntAct/BioGRID) [PMID 25281560, 34079125, 36089195]; H3C8 (IntAct/BioGRID) [PMID 25281560, 34079125, 36089195]; H4C1 (BioGRID) [PMID 27248496, 30554943, 30804502]; H4C11 (BioGRID) [PMID 27248496, 30554943, 30804502]; H4C12 (BioGRID) [PMID 27248496, 30554943, 30804502]; H4C13 (BioGRID) [PMID 27248496, 30554943, 30804502]; H4C14 (BioGRID) [PMID 27248496, 30554943, 30804502]; H4C15 (BioGRID) [PMID 27248496, 30554943, 30804502]; H4C16 (BioGRID) [PMID 27248496, 30554943, 30804502]; H4C2 (BioGRID) [PMID 27248496, 30554943, 30804502]; H4C3 (BioGRID) [PMID 27248496, 30554943, 30804502]; H4C4 (BioGRID) [PMID 27248496, 30554943, 30804502]; H4C5 (BioGRID) [PMID 27248496, 30554943, 30804502]; H4C6 (BioGRID) [PMID 27248496, 30554943, 30804502]; H4C8 (BioGRID) [PMID 27248496, 30554943, 30804502]; H4C9 (BioGRID) [PMID 27248496, 30554943, 30804502]; HDGFL3 (BioGRID) [PMID 30554943]; HEATR1 (BioGRID) [PMID 30554943]; HELLS (BioGRID) [PMID 30554943]; HMG20A (BioGRID) [PMID 30554943]; HMGB3 (BioGRID) [PMID 30554943]; HMGN1 (BioGRID) [PMID 30554943].
BRD3 interacts with HMGN3 (BioGRID) [PMID 30554943]; HMGN4 (BioGRID) [PMID 30554943]; HMGXB4 (BioGRID) [PMID 30554943, 31753913]; HP1BP3 (BioGRID) [PMID 30554943]; IFI6 (BioGRID) [PMID 33961781]; IGHA2 (IntAct) [PMID 28514442]; ING4 (BioGRID) [PMID 30554943]; INO80 (BioGRID) [PMID 30554943, 31753913]; INO80B (BioGRID) [PMID 28561026, 31753913]; INO80C (BioGRID) [PMID 30554943, 31753913]; INO80D (BioGRID) [PMID 31753913]; INO80E (BioGRID) [PMID 31753913]; IPO11 (BioGRID) [PMID 30554943]; ISLR2 (BioGRID) [PMID 31753913]; ISY1 (BioGRID) [PMID 31753913]; JADE3 (BioGRID) [PMID 30554943]; JPH1 (BioGRID) [PMID 31753913]; JUN (IntAct) [PMID 25609649]; KAT7 (BioGRID) [PMID 30554943]; KDM1B (BioGRID) [PMID 30554943, 31753913]; KIF14 (BioGRID) [PMID 31586073]; KIF2A (BioGRID) [PMID 30554943]; KMT2A (BioGRID) [PMID 30554943]; KMT5B (BioGRID) [PMID 31753913]; KNOP1 (BioGRID) [PMID 31753913].
BRD3 interacts with KPNA3 (IntAct/BioGRID) [PMID 30554943, 32296183]; LARP7 (BioGRID) [PMID 31753913]; LIG3 (BioGRID) [PMID 30554943]; LMNA (BioGRID) [PMID 30554943]; LRWD1 (BioGRID) [PMID 30554943]; LTBP1 (BioGRID) [PMID 30554943]; LTBP4 (BioGRID) [PMID 31753913]; LUC7L2 (BioGRID) [PMID 31753913]; LYAR (BioGRID) [PMID 31753913]; LZTR1 (BioGRID) [PMID 31753913]; MACROH2A1 (BioGRID) [PMID 30554943, 31753913]; MACROH2A2 (BioGRID) [PMID 30554943, 31753913]; MAP1LC3B (IntAct/BioGRID) [PMID 21900206]; MAP3K5 (BioGRID) [PMID 30554943]; MBD3 (BioGRID) [PMID 31753913]; MCRS1 (BioGRID) [PMID 31753913]; MDC1 (BioGRID) [PMID 30554943]; MECP2 (BioGRID) [PMID 30554943, 31753913]; MED1 (BioGRID) [PMID 30554943]; MED10 (BioGRID) [PMID 30554943]; MED11 (BioGRID) [PMID 30554943]; MED15 (BioGRID) [PMID 30554943]; MED19 (BioGRID) [PMID 30554943]; MED23 (BioGRID) [PMID 30554943]; MED24 (BioGRID) [PMID 30554943].
BRD3 interacts with MED30 (BioGRID) [PMID 30554943]; MED4 (BioGRID) [PMID 30554943]; MEPCE (BioGRID) [PMID 31753913]; MFAP1 (BioGRID) [PMID 31753913]; MGA (BioGRID) [PMID 30554943]; MKI67 (BioGRID) [PMID 30554943]; MLLT10 (BioGRID) [PMID 30554943]; MORF4L1 (BioGRID) [PMID 30554943]; MPG (BioGRID) [PMID 30554943]; MRGBP (BioGRID) [PMID 30554943]; MSH3 (BioGRID) [PMID 30554943]; MTA1 (BioGRID) [PMID 31753913]; MTA3 (BioGRID) [PMID 30554943]; MYC (IntAct/BioGRID) [PMID 20195357]; MYL6B (BioGRID) [PMID 30554943]; MYO9B (BioGRID) [PMID 30554943]; NAT10 (BioGRID) [PMID 30554943]; NFIA (BioGRID) [PMID 30554943]; NFKBIL1 (BioGRID) [PMID 31753913]; NFRKB (BioGRID) [PMID 30554943, 31753913]; NFYB (BioGRID) [PMID 30554943]; NIFK (BioGRID) [PMID 30554943, 34079125]; NIPBL (BioGRID) [PMID 30554943]; NKAP (BioGRID) [PMID 31753913]; NLRC5 (BioGRID) [PMID 30554943].
BRD3 interacts with NOL6 (BioGRID) [PMID 30554943]; NOLC1 (BioGRID) [PMID 30554943]; NOP56 (BioGRID) [PMID 30554943, 34079125]; NOP58 (BioGRID) [PMID 30554943]; NOS1AP (BioGRID) [PMID 31753913]; NOVA2 (BioGRID) [PMID 30554943]; NPM1 (BioGRID) [PMID 31753913]; NSD1 (BioGRID) [PMID 30554943]; NSD2 (BioGRID) [PMID 30554943, 31753913]; NSD3 (BioGRID) [PMID 30554943, 31753913]; NTHL1 (BioGRID) [PMID 30554943]; NTRK1 (BioGRID) [PMID 25921289]; NUCB1 (BioGRID) [PMID 30554943]; NUDT21 (BioGRID) [PMID 30554943]; NUMA1 (BioGRID) [PMID 30554943]; ORC4 (BioGRID) [PMID 30554943]; PABPN1 (BioGRID) [PMID 30554943]; PARP1 (BioGRID) [PMID 34079125, 35013556]; PAXX (BioGRID) [PMID 30554943]; PBRM1 (BioGRID) [PMID 30554943]; PCID2 (BioGRID) [PMID 30554943]; PDS5B (BioGRID) [PMID 30554943]; PGAM5 (BioGRID) [PMID 30554943]; PHC2 (BioGRID) [PMID 30554943]; PHF2 (BioGRID) [PMID 30554943].
BRD3 interacts with PHF8 (BioGRID) [PMID 30554943]; PHIP (BioGRID) [PMID 30554943]; PIAS4 (BioGRID) [PMID 30554943]; PIP4K2A (IntAct/BioGRID) [PMID 28514442, 31753913, 33961781]; PIP4K2B (BioGRID) [PMID 31753913]; PIP4K2C (BioGRID) [PMID 30554943, 31753913, 33961781]; PLCD3 (BioGRID) [PMID 33961781]; PLCH1 (BioGRID) [PMID 30554943]; PLD1 (BioGRID) [PMID 31753913]; PNKP (BioGRID) [PMID 30554943]; PNN (BioGRID) [PMID 30554943]; PNO1 (BioGRID) [PMID 30554943]; POGZ (BioGRID) [PMID 30554943]; POLB (BioGRID) [PMID 30554943]; POLR1E (BioGRID) [PMID 34079125]; POLR1G (BioGRID) [PMID 34079125]; POLR2H (BioGRID) [PMID 30554943]; POLR3A (BioGRID) [PMID 30554943]; POLR3B (BioGRID) [PMID 30554943]; POLR3C (BioGRID) [PMID 30554943]; PPIB (BioGRID) [PMID 28514442]; PPP1CA (BioGRID) [PMID 30554943]; PROX1 (BioGRID) [PMID 31753913]; PRP4K (BioGRID) [PMID 31753913]; PRPF3 (BioGRID) [PMID 31753913].
BRD3 interacts with PRPF40A (BioGRID) [PMID 30554943, 31753913]; PRPF40B (BioGRID) [PMID 31753913]; PRSS56 (BioGRID) [PMID 31753913]; PSIP1 (BioGRID) [PMID 30554943]; PSMG1 (BioGRID) [PMID 30554943]; PTPN1 (BioGRID) [PMID 30554943]; PWP2 (BioGRID) [PMID 30554943]; PWWP2B (BioGRID) [PMID 30554943, 31753913]; RAB11FIP1 (BioGRID) [PMID 31753913]; RAB11FIP5 (BioGRID) [PMID 31753913]; RAD18 (BioGRID) [PMID 31076518]; RAI1 (BioGRID) [PMID 31753913]; RARA (BioGRID) [PMID 31753913]; RASAL3 (BioGRID) [PMID 31753913]; RBBP6 (BioGRID) [PMID 31753913]; RBM25 (BioGRID) [PMID 30554943, 31753913]; RBM33 (BioGRID) [PMID 30554943]; RCC1 (BioGRID) [PMID 30554943]; RCN2 (BioGRID) [PMID 31753913]; RFC1 (BioGRID) [PMID 30554943]; RFC2 (BioGRID) [PMID 30554943, 31753913]; RFC4 (BioGRID) [PMID 30554943, 31753913]; RFC5 (BioGRID) [PMID 30554943]; RIF1 (BioGRID) [PMID 30554943]; RIGI (BioGRID) [PMID 32513696].
BRD3 interacts with RNF123 (BioGRID) [PMID 29676528]; RNPS1 (BioGRID) [PMID 31753913]; RPL31 (BioGRID) [PMID 34079125]; RPL35A (BioGRID) [PMID 33961781]; RPL4 (IntAct/BioGRID) [PMID 30021884]; RPL7L1 (BioGRID) [PMID 30554943]; RPS12 (BioGRID) [PMID 30554943]; RPS26 (BioGRID) [PMID 30554943]; RPS6 (BioGRID) [PMID 34079125]; RRP1B (BioGRID) [PMID 30554943]; RRS1 (BioGRID) [PMID 30554943]; RSBN1 (BioGRID) [PMID 31753913]; RSBN1L (BioGRID) [PMID 31753913]; RSF1 (BioGRID) [PMID 30554943, 31753913]; RSRC2 (BioGRID) [PMID 31753913]; RUVBL2 (BioGRID) [PMID 26344197]; SAP18 (BioGRID) [PMID 30554943]; SAP30BP (BioGRID) [PMID 31753913]; SARNP (BioGRID) [PMID 30554943]; SART1 (BioGRID) [PMID 31753913]; SATB2 (BioGRID) [PMID 30554943]; SCAF1 (BioGRID) [PMID 31753913]; SCML1 (BioGRID) [PMID 31753913]; SCML2 (BioGRID) [PMID 30554943]; SET (BioGRID) [PMID 31753913].
BRD3 interacts with SETD5 (BioGRID) [PMID 31753913]; SFSWAP (BioGRID) [PMID 31753913]; SIGLEC1 (BioGRID) [PMID 31753913]; SKP1 (BioGRID) [PMID 30554943]; SLC25A6 (BioGRID) [PMID 30554943]; SLC4A1 (BioGRID) [PMID 31753913]; SMARCA1 (BioGRID) [PMID 30554943]; SMARCA2 (BioGRID) [PMID 30554943]; SMARCA4 (BioGRID) [PMID 30554943]; SMARCA5 (BioGRID) [PMID 30554943]; SMARCB1 (BioGRID) [PMID 30554943]; SMARCC1 (BioGRID) [PMID 30554943]; SMARCC2 (BioGRID) [PMID 30554943]; SMARCD1 (BioGRID) [PMID 30554943, 31753913]; SMARCD2 (BioGRID) [PMID 30554943]; SMARCE1 (BioGRID) [PMID 30554943]; SMCHD1 (BioGRID) [PMID 30554943]; SNAI1 (BioGRID) [PMID 31311807]; SNIP1 (BioGRID) [PMID 31753913]; SNX27 (BioGRID) [PMID 34315543]; SON (BioGRID) [PMID 31753913]; SPAG7 (BioGRID) [PMID 30554943]; SPDYE4 (IntAct) [PMID 35016035]; SPDYE7P (BioGRID) [PMID 33961781]; SPOP (BioGRID) [PMID 28805820, 28805821, 28805822, 31026449].
BRD3 interacts with SPP1 (BioGRID) [PMID 22779921]; SREK1 (BioGRID) [PMID 31753913]; SRPK2 (IntAct/BioGRID) [PMID 23602568, 31753913]; SRRM1 (BioGRID) [PMID 30554943, 31753913]; SRRM2 (BioGRID) [PMID 31753913]; SRSF1 (BioGRID) [PMID 30554943]; SRSF9 (BioGRID) [PMID 30554943, 31753913]; SS18 (BioGRID) [PMID 31753913]; SS18L1 (BioGRID) [PMID 31753913]; SSRP1 (BioGRID) [PMID 30554943]; SSX2 (BioGRID) [PMID 31753913]; SSX2B (BioGRID) [PMID 31753913]; SUMO1 (BioGRID) [PMID 33961781]; SUPT16H (BioGRID) [PMID 26344197, 30554943]; SUPT20H (BioGRID) [PMID 30554943]; SURF6 (BioGRID) [PMID 31753913]; TACC1 (IntAct/BioGRID) [PMID 26496610]; TAF1 (BioGRID) [PMID 30554943, 31753913]; TAF10 (BioGRID) [PMID 30554943, 31753913]; TAF11 (BioGRID) [PMID 31753913]; TAF1C (BioGRID) [PMID 31753913]; TAF2 (BioGRID) [PMID 30554943, 31753913]; TAF3 (BioGRID) [PMID 30554943, 31753913]; TAF4 (BioGRID) [PMID 30554943, 31753913]; TAF4B (BioGRID) [PMID 31753913].
BRD3 interacts with TAF5 (BioGRID) [PMID 30554943, 31753913]; TAF6 (BioGRID) [PMID 30554943, 31753913]; TAF7 (BioGRID) [PMID 30554943, 31753913]; TAF8 (BioGRID) [PMID 30554943, 31753913]; TAF9 (BioGRID) [PMID 30554943, 31753913]; TAF9B (BioGRID) [PMID 30554943, 31753913]; TBC1D10B (BioGRID) [PMID 31753913]; TBL3 (BioGRID) [PMID 30554943]; TBR1 (BioGRID) [PMID 30554943]; TC2N (BioGRID) [PMID 31753913]; TCERG1 (BioGRID) [PMID 30554943]; TCTN2 (BioGRID) [PMID 31753913]; TEP1 (BioGRID) [PMID 31753913]; TERF2 (BioGRID) [PMID 30554943]; TFAM (BioGRID) [PMID 30554943]; TFDP1 (BioGRID) [PMID 30554943]; TFPT (BioGRID) [PMID 31753913]; THOC2 (BioGRID) [PMID 30554943]; THOC6 (BioGRID) [PMID 30554943]; TIGD5 (BioGRID) [PMID 31753913]; TMPO (BioGRID) [PMID 30554943]; TNNC1 (BioGRID) [PMID 30554943]; TNPO3 (BioGRID) [PMID 30554943]; TONSL (BioGRID) [PMID 30554943]; TOP1 (BioGRID) [PMID 30554943].
BRD3 interacts with TOP2A (BioGRID) [PMID 30554943]; TOP2B (BioGRID) [PMID 30554943]; TOPORS (BioGRID) [PMID 31753913]; TOR1A (BioGRID) [PMID 30554943]; TP53 (BioGRID) [PMID 30554943, 31753913]; TPX2 (BioGRID) [PMID 30554943]; TRA2A (BioGRID) [PMID 30554943, 35831314]; TRA2B (BioGRID) [PMID 30554943]; TRIM25 (BioGRID) [PMID 29117863]; TRIP12 (BioGRID) [PMID 30554943]; TSPYL1 (BioGRID) [PMID 31753913]; TSPYL2 (BioGRID) [PMID 31753913]; TSR3 (BioGRID) [PMID 31753913]; TUBA1B (BioGRID) [PMID 30554943]; TXNL4B (BioGRID) [PMID 30554943]; U2AF2 (BioGRID) [PMID 31753913]; UAP1 (BioGRID) [PMID 30554943]; UBTF (BioGRID) [PMID 30554943]; UHRF1 (BioGRID) [PMID 30554943]; UHRF2 (BioGRID) [PMID 27114453]; UNK (BioGRID) [PMID 25737280]; USP39 (BioGRID) [PMID 30554943]; UTP14A (BioGRID) [PMID 30554943]; VANGL1 (BioGRID) [PMID 31753913]; VANGL2 (BioGRID) [PMID 31753913].
BRD3 interacts with VIRMA (BioGRID) [PMID 29507755]; VRK1 (BioGRID) [PMID 30554943]; WDR76 (BioGRID) [PMID 31353912]; WIZ (BioGRID) [PMID 31753913]; XRCC1 (BioGRID) [PMID 30554943]; YEATS4 (BioGRID) [PMID 22939629, 30554943]; ZC3H4 (BioGRID) [PMID 31753913]; ZFP36L2 (BioGRID) [PMID 29449217]; ZFP91 (BioGRID) [PMID 31753913]; ZFY (BioGRID) [PMID 30554943]; ZHX3 (BioGRID) [PMID 30554943]; ZKSCAN5 (BioGRID) [PMID 31753913]; ZMYND8 (BioGRID) [PMID 30554943, 31753913]; ZNF148 (BioGRID) [PMID 30554943]; ZNF263 (BioGRID) [PMID 32051553]; ZNF281 (BioGRID) [PMID 30554943]; ZNF330 (BioGRID) [PMID 34079125]; ZNF362 (BioGRID) [PMID 30554943]; ZNF518A (BioGRID) [PMID 31753913]; ZNF592 (BioGRID) [PMID 30554943, 31753913]; ZNF618 (BioGRID) [PMID 31753913]; ZNF687 (BioGRID) [PMID 30554943, 31753913]; ZNF711 (BioGRID) [PMID 30554943, 31753913]; ZNF740 (BioGRID) [PMID 31753913]; ZRANB1 (BioGRID) [PMID 35944360].